PMC2729380__F6
Homo sapiens, Harmonizome dataset PFOCR Pathway Figure Associations 2023

Expression and Functional Studies of Ubiquitin C-Terminal Hydrolase L1 Regulated Genes (Pathway Figure Optical Character Recognition, )

Study: PMC2729380
Link: https://pfocr.wikipathways.org/figures/PMC2729380__F6.html
Set type: pathway

Genes (12):
BIK, CEBPE, EGR1, EIF4E, PML, PXN, SKI, SMAD3, SP100, TAPBP, TSC22D3, UCHL1
